Transcription factor: SLC2A4RG (SLC2A4 regulator)
Species: Homo sapiens
Database: TFLink, small- and large-scale evidence

Targets (1):
- SLC2A4 (solute carrier family 2 member 4)
